# PMC8493863-JEM 20210915 DataS1.xlsx-DOWN FILT ClinicalTB Vs Ctrl-TF Name

Organism: Homo sapiens
Source: Enrichr library Rummagene signatures
Set type: gene sets mined from supplementary tables of open-access papers
Resource: https://rummagene.com/

Labelled down (44):
ARID3B ARX BHLHA15 BMAL1 ETS2 FOXF1 FOXN3 FOXP3 GATAD1 GLIS1 HEY1 HOXA1 HOXA2 HOXD12 IRF8 KLF4 LHX2 LMO1 LMO2 MEIS1 NANOG NANOGP1 NANOGP8 NR2F1 RFX3
RORA RUNX3 RXRA SMAD2 SMAD3 SMAD4 SOX17 SOX2 SP3 STAT3 TAL1 TBX3 TBX5 TFE3 TWIST1 UBTF VSX2 WT1 ZEB1

Study: PMC8493863
